Organism: Drosophila melanogaster
Source: Alliance of Genome Resources disease annotations
Evidence codes: IEA electronic annotation

Associated genes (1):
- zip (zipper): implicated via orthology, IEA based on MYH9 (Hsa)

Disease: autosomal dominant nonsyndromic deafness 17
An autosomal dominant nonsyndromic deafness that is characterized by postlingual onset with high frequency progressive hearing loss and has material basis in mutation in the MYH9 gene on chromosome 22q12.
Identifier: DOID:0110548
Synonyms: autosomal dominant deafness 17; AUTOSOMAL DOMINANT NONSYNDROMIC HEARING LOSS 17; deafness, autosomal dominant nonsyndromic sensorineural 17; DFNA17; late-onset progressive hereditary hearing impairment due to cochleosaccular degeneration
Parent terms: is a autosomal dominant nonsyndromic deafness; is a MYH-9 related disease
